# medial habenular nucleus

Organism: Mus musculus
Source: Enrichr library Allen Brain Atlas
Set type: genes expressed above or below the brain average in a brain structure
Resource: http://www.brain-map.org/

Up-regulated or higher (301):
1700024G13Rik Aass Abca13 Abca4 Ace Acot12 Adgrf4 Agxt2 Ahnak Aifm3 Ak7 Akna Akr7a5 Aldh2 Amigo2 Ankrd44 Ano1 Atp11a Avpr1a Bbx Bcar3 Bcl2a1a Btbd9 C11ORF70 C16ORF52
C1ORF189 C20ORF96 C2cd4c C9ORF117 C9ORF64 Ca9 Cab39l Cacfd1 Cacna2d4 Cacnb3 Capsl Ccdc13 Ccl17 Ccl25 Cd38 Cd63 Cd9 Cdc14a Cdh5 Cdhr4 Cemip2 Cfap65 Chrna3 Chrnb3 Chst2
Ciao2a Cidea Cldn2 CLEC18B Clec4a2 Clec4d Clec4g Clec7a Cltrn Clu Cnmd Cnnm2 Cnst Col8a1 Cox18 Cpt1a Cpxm1 Csrp2 Ctdsp1 Ctnnbip1 Ctrl Ctsc Cubn Cyp7b1 Dab2
Dcst1 Dennd2b Dnai3 Dnai4 Dnajb13 Dnajc3 Dnali1 Dnase1 Dnhd1 Dok2 Drc11 Dsg3 Dsp Dync2li1 Dynlt4 Eapp Edn1 Eef2kmt Efhc1 Efna4 Efs Egf Elovl7 Enkur Eno4
Epas1 Epha7 Ermap Fads2 Fam149a Fam161a Fancc Frem1 Fut7 Fzd10 Fzd7 Gata1 Gata5 Gdpd5 Ggn Gjb3 Gng5 Gpr139 Gpr4 Grik4 Grin2d Gtsf1 Haus1 Hc Hephl1
Hgd Hipk1 Hjv Hnrnph3 Hpdl Htatsf1 Htr4 Id1 Igfbp7 Igsf5 Il36a Inhbe Inmt Insl6 Ints3 Ip6k2 Iqub Irx1 Irx2 Isg20 Itch Itgb2 Itgb5 Itln1 Kcng2
Kcnmb1 Kctd8 KIAA0391 Kiss1r Klhdc8b Klk14 Klrb1 Kremen1 Lama5 Lamc3 Lefty2 Lhfpl2 Limd1 Lman1l Lratd2 Lrp6 Lrp8 Lrrc18 Lrrc46 Lrrtm4 Man2b2 Map3k6 Mbd3l1 Mitf Mlf1
Mmp14 Mmut Mr1 Mrm2 Ms4a7 Ms4a8a Msx1 Musk Mylk3 Myo7a Nedd9 Nek7 Nfatc3 Nfkb2 Notch3 Npm3 Nptx2 Nsa2 Ntf3 Ntsr2 Ooep Oprm1 OR13C8 Id3 Osm
Otx2 Padi4 Parp4 Patz1 Pbxip1 Pcgf6 Pcolce Pdgfrb Pgpep1l Pip5k1b Pkd1l1 Plekhb1 Pltp Plxnb2 Postn Pou4f1 Ppil6 Prelp Prkar2a Prkcq Prlr Ptger1 Ptpdc1 Pygm Rassf9
Rest Rgs5 Rhbdd1 Rin3 RNASET2 Rnf114 Rspo3 Ryr3 Samd11 Scrn1 Scube3 Sema3d Serpinf2 Serpinh1 Serpini2 Six5 Slc24a5 Slc26a1 Slc31a1 Slc35e3 Slc7a11 Smad5 Smchd1 Smpdl3a Sorbs3
Sox17 Spen Spink8 Ss18 Stc2 Steap1 Sulf1 Sult6b1 Tac2 Tacr1 Tacr2 Tbpl2 Tdo2 Tdrd1 Tekt1 Tekt4 Tes Tgfb2 Ticam1 Tmem131l Tmem176b Tmem212 Tmem229a Tmem237 Tmem72
Tmem87b Tnfaip8 Tnr Trim36 Trp53 Tslp Ttc16 Ttll8 Ttll9 Ubxn1 Ubxn10 Ugt2a2 UGT2B7 Vav2 Vim Wdfy1 Wfdc1 Wfikkn2 Wt1 Zbtb20 Zfp354b Zfp64 Zkscan5 Zmym4 Znrf4
Zpbp

Down-regulated or lower (300):
6430548M08Rik, Acbd6, Acsbg1, Adcy3, Adgrl2, Adm, Akap3, AMELY, Aplf, Ar, Areg, Arhgef12, Asb17, Asgr1, Atp2a3, Atp2b4, Atp8a2, Atpaf1, Bag2, Bid, Bmper, Bnip3, Bud23, C10ORF35, C1ORF116,
C1ORF177, C1ql4, C20ORF27, C3ORF62, C5ORF22, C6ORF203, C7ORF62, C9ORF16, Camsap1, Capn3, Cckar, Cckbr, Ccpg1, Cd1d1, Cd302, Cdc42ep3, Cdk5, Cdyl2, Cep350, Chrm2, Clip4, Cmtm4, Cndp2, Cops8, Coq5,
Coro6, Crem, Crhr1, Csf3, Cstf2, Ctf1, Ctnnd2, Cxcl16, Cybrd1, CYP4F8, Ddx27, Dele1, Dennd2c, Dexi, Dgkk, Dhcr7, Cit, Disp2, Dlx1, Dlx5, Dmac2, Dnajb4, Dnm3, Dok5, Dpf2,
Dvl2, Dync1i1, Eaf2, Ecm1, Efhd2, Eid3, Elavl2, Entpd3, Entpd6, Erbb2, Etv3, Fam199x, Fbrs, Fbxo2, Fgf12, Fgf9, Fkbp6, Foxb1, Foxd2, Foxd3, Gabra3, Gad2, Galnt11, Gap43, Gas1,
Gdf7, Gfi1b, Glrb, Gna15, Gne, Gng11, Grm4, Grm8, Gtf2h2, Gtf3c6, Guca2b, Guk1, Habp4, Hapln4, Haus8, Hcn2, Hes6, Hnf1b, Hrh1, Hs3st3a1, Hsf4, Ikbkb, Il20, Ina, Insyn2a,
Iqsec3, Isg15, Jag2, Junb, Kcnab3, Kcne5, Kcnt1, Kcnv2, Kdm5d, KIAA1549L, Kif2c, Kifc1, Kin, L3mbtl1, Larp4b, Lcmt1, LOC100505478, Lrp3, Lrrc49, Lrrtm3, Lsm4, Lynx1, Lypd6b, Magel2, Mapk11,
Mapk9, Mdga2, Mefv, Meis2, Metrnl, Moap1, Mogs, Mrm1, Mrpl45, Mrps18b, Pip, Mta3, Myo1c, Naa10, Nap1l2, Nap1l5, Ncam1, Ncoa7, Ndufa6, Nfe2l3, Nfs1, Nme1, Nmrk1, Nmur1, Nol8,
Npffr2, Nqo2, Nsun5, Ntm, Ntsr1, Nudt15, Nudt9, Omg, Opa1, Or51b6, Osbpl6, Oxtr, Pam16, Paqr4, Pax8, Pcdhb12, Pdcd11, Pde4a, Pex5, Pfkfb3, Phldb1, Phtf1, Phyhipl, Pik3c2b, Pak1,
Plk1, Pllp, Pnck, Pou1f1, Ppm1m, Prdx2, Rax, Prmt1, Prph, Prrg2, Prss56, Prune2, Ptpn22, Pvalb, Pxk, Pxn, Rab30, Rab3c, Rab7b, Rarres1, Rfk, Ripply3, Rmnd1, Rnd1, Rp9,
Rph3a, Rps13, Rusc1, Saa1, Sacm1l, Sars1, Sbsn, Scamp3, Scn1a, Sele, Sema4f, Sgpp2, Sh3bp5l, Shisa5, Slc20a1, Slc32a1, Slc36a1, Slc3a1, Slc6a1, Slx4, Smarcc1, Snrpb2, Snu13, Sorcs1, Srgap2,
St8sia5, Stac2, Stat5a, Stc1, Stxbp1, Styk1, Sun2, Sv2c, Syt2, Tbl3, Tead2, Tex10, Tgfbr3, Timm8a1, Tle6, Tmem11, Tmem125, Tmem128, Tmem143, Tmem14a, Tmem59l, Tmie, Tnfrsf12a, Tnnt3, Trim50,
Trnau1ap, Trpm2, Tspan17, Ttc39b, Ttl, Ttll1, Tubb4a, Twf1, Txnl4a, Ubr4, Usp10, Usp26, Usp32, Vamp1, Vps72, Vsnl1, Vwa5b2, Wdr62, Wnt1, Zfp128, Zfp276, Zfp750, ZNF184, ZNF397, Znhit1
